Organism: Homo sapiens
Source: Enrichr library Rummagene signatures
Set type: gene sets mined from supplementary tables of open-access papers
Resource: https://rummagene.com/

Labelled up (1027):
RBM14-RBM4, CASP4, TDRKH, NCF2, COMP, MCEMP1, BCAT1, MRPL50, TRMT61A, APOBR, TXLNA, INPP4B, THBS2, NCOA5, PSME4, XRN2, AIF1, HLA-DMA, DHX37, PIGS, NAT10, HSF1, ANO6, PDCD2L, NCAPD3,
TBL1XR1, ARGLU1, SMPDL3B, DDX39A, PLOD2, NOL6, UNC93B1, PHF3, DLGAP4, RCL1, MST1, PDGFRB, HCK, CRTAC1, THBS1, NOP14, MKI67, RB1, S100A13, NUP107, IL18, TRIP6, NMI, IRF8, MGAM,
PELP1, UTP4, CDC27, HABP2, NNMT, SPNS1, HSPA4L, NDE1, PUS7, ZNF598, P3H4, GPCPD1, MEPCE, STARD5, CCDC88A, LOXL2, CDK12, DDX54, NCBP2L, GNPAT, TBC1D2, EPHB2, IGF2BP3, FANCI, UTP14A,
TTI1, MCM4, CDK1, ACP5, AP5B1, RCOR1, DNAJC9, FABP1, THOC7, P4HA2, KIF11, ITGB2, TELO2, DPEP1, GINS3, ACACA, ACSL4, FMNL1, ITGA11, RIOX1, POLR1C, ALOX5, SLC4A1AP, MYO9B, PARVB,
PSG1, NFATC2IP, PIK3AP1, SSU72, SLC2A14, FHL3, GTF2F2, TP53BP1, HLA-DRB4, SH3PXD2B, SDAD1, LYN, GRWD1, EED, ZNF428, CSTF1, RRM1, PXDN, DDX10, SPARCL1, XAB2, LPCAT1, PPIC, PGM2L1, CASP8,
FPGS, MCM7, PLA2G15, HEPH, PLD1, CTHRC1, CPVL, SLC30A1, CNBP, MMP8, REG4, SNRPC, NCF1, BAG4, APBB1IP, NOC4L, RTF2, NIFK, FEN1, DUS3L, TRMT6, ITLN2, NVL, CWC22, PPFIA1,
IFI30, MDK, UPF3B, HSPA14, BTK, TEX10, ESF1, VAV2, TRIM65, RABIF, ORC2, KIF22, MED24, SBNO1, GCNT3, GAS7, NKRF, KRI1, STK38L, ADPRH, BCAS2, UHRF1, LACTB2, PEX5, COL8A1,
RILPL1, QPCT, UTP18, NCOR1, MCM3, ZNFX1, SMG9, MGME1, LRRC8A, CDYL, MICAL2, CELF1, RETN, EFEMP2, NIPBL, AGMAT, EXOSC7, YTHDF2, MAP1A, PPP1R9B, FRMD8P1, PHF6, IKBKB, PAPSS2, PSG9,
SQSTM1, SPG11, NCSTN, ADH4, SERPINB8, FTSJ3, SOAT1, SSC5D, IFITM3, DDX20, GTF2B, TACC3, PROS1, PALD1, SERPINA10, C4BPA, HIP1, CCNK, GMIP, CHORDC1, ARG1, PAG1, GUCY1A1, TRIP4, NR2C2AP,
SLC38A2, DDX24, CAD, RSF1, CCDC124, UTP25, MST1L, OGFOD1, VIRMA, AQR, ARMC9, CDC23, TOP2A, ABCD1, SLC12A4, NOSIP, LSP1, MOSPD2, TIA1, OLFM4, MSR1, CALCOCO2, FTL, ICAM1, ORC3,
BRD8, RNF114, UPP1, TOE1, PDE5A, ANXA13, FAT1, MFGE8, KEAP1, EFEMP1, IGFBP7, TASOR, BYSL, CLEC11A, SMARCAD1, FHL2, STING1, NUP54, PSG8, RBM15, CRLF3, ASAP1, MED1, VWA1, RFC1,
CPB2, GLA, DIMT1, RFC4, XIAP, AOC1, AAR2, POLR2E, IRAK1, SH3KBP1, DOK3, TDRD7, ANKS4B, GGH, ITPRID2, IFIT1, ITM2C, MTA2, C6, RFTN1, EBNA1BP2, URB2, CDKAL1, FBLIM1, AP4B1,
USH1C, LRRC32, SDE2, CCDC50, CTSB, FHOD1, LUC7L, PRMT3, ATP6AP2, PNO1, SLC15A3, RBM14, HLA-DMB, THBS3, PTPN12, POLD1, MMP1, TAF15, WASH6P, ABCF2-H2BK1, CTSZ, RPUSD2, MSH6, TXLNG, CTTNBP2NL,
LRRC25, ECE1, NDC80, RCC2, RAB11FIP5, CPXM1, MAPK8, NCF1B, PPIE, NPL, NCOR2, BRIX1, POLD3, NID2, PPP1R13L, KNTC1, HELZ2, RBX1, UBAP1, CNPY4, BMS1, ZFR, VPS37B, CTSS, WIPF1,
TIGAR, DSN1, PSPC1, ANPEP, TSR2, MTHFD2, RGS10, NRP1, CYBA, PDLIM4, TLR2, H1-4, FMNL2, SERPINB5, ADGRG1, FES, SAAL1, TBC1D1, GALNT2, CEACAM21, ETV6, AEBP1, GUSB, POLR1B, REEP6,
HMCES, CHD3, NAA50, MMP2, POLR3D, NLE1, KIF1B, COL5A2, CPSF2, PLXDC2, CREG1, EOGT, ALOX5AP, RNF113A, RBM45, PUM3, CWF19L1, MYBBP1A, SPG21, SMNDC1, MAD1L1, TYMP, VNN1, RBM19, ERCC2,
ACOT7, TTC9C, WDR75, BPI, FCER1G, UBE4B, CDA, SELENOM, DR1, CMIP, DOCK9, WDR43, KIF4A, EVI2B, TFRC, C4B_2, CD55, DDX41, ITGA2, TRIO, RNF181, PRRC2C, CASP1, INPP1, CLSTN1,
CEBPZ, ZC3H14, EHMT1, FBLN5, DOCK11, GPKOW, ATP6AP1, GTPBP4, GPATCH8, DNTTIP2, C1QA, RANBP9, NDC1, GPSM3, DDC, APLP2, IQGAP3, NSMCE3, SLC1A5, HEATR6, CPN1, NCAPG, CASP5, INTS10, PPIL4,
RASAL2, F7, CRTAP, ALDH3B1, HSD11B1, FILIP1L, TMEM176B, SORT1, RPF2, PROM1, LMCD1, MUC13, MAU2, ARHGEF17, WDR4, CEP170, EPHA2, IRF2BP2, CWC27, NCAPH, PHLDB1, MIF4GD, RAB34, MAP4K4, MMP12,
TRIP13, OTUD4, TMBIM1, PLOD1, POGLUT3, FKBP7, TBC1D2B, SDCBP, MCM5, SART1, CWC15, CHAMP1, TRMT1, RRS1, NOL10, SLC5A1, WDR3, RIF1, PLSCR1, NEDD1, MTA1, PWP2, CREB1, ANAPC1, HPS6,
DNAAF5, NUDCD1, MBD3, POLD2, PIH1D1, ATP13A3, KCNK1, TRIM24, NOC2L, WRAP73, CILP, ZC3H7B, RRM2, CPS1, ZC3H18, PLCB2, LTBP3, DAPK3, AMDHD2, POLB, ITLN1, WASH3P, KIN, MORC3, ADAM9,
SERPINE2, FGR, CDH17, URB1, SPARC, PDLIM1, PSG3, DCK, KDM1A, FBLN2, VCAN, DNAJC7, CALHM5, RAVER1, POFUT1, CLDN3, TIMP1, EDC3, HTRA1, C4B, NCBP1, UBAP2, NCF1C, FCHSD1, PLAUR,
EPS8L3, HAT1, GLS, PUM1, SMARCA5, CPNE2, TCIRG1, P2RX4, HOOK3, DCTPP1, MPO, RBM17, ISLR, RAI14, TACSTD2, STAMBPL1, THOC1, MFAP2, HLA-DRB5, PRODH, HTRA3, C1R, AURKB, EDIL3, AGPS,
RAD1, HMOX1, CLDN7, LAMC2, MORF4L2, TRIM14, NHLRC3, ORC4, SPINT2, SLC12A9, HSPBP1, PLOD3, WAC, DNMT1, ATP9A, FKBP9, SLC5A6, GNB1L, ISG15, CLRN3, SI, MYO1B, CDCP1, SDS, MAGED2,
ANO1, SNX3, SUGP2, AFAP1L2, PSEN1, MYH10, CD177, THBS4, SPC24, BIRC8, P3H1, SCD, LTF, LLGL1, GPAT4, HLA-DQA2, MYO1F, PDCD11, VSNL1, RIPK2, PTPN2, TNC, RING1, POLR1A, GBP5,
PTPRJ, PLEKHS1, ZYX, IRF5, DDX5, ANP32E, C1S, GEMIN2, PARVG, IL4I1, GRK2, BAZ1A, MRC2, DCP1A, C4A, IFIT3, NUDCD3, CD180, PRTN3, TMEM59, POP1, HLA-DRB1, LIG1, SLC16A3, CLNS1A,
PYCARD, NXF1, CDK4, HMG20A, LTBP1, RCN2, FAM50A, HTATSF1, PES1, PCOLCE, ATXN2L, PDLIM3, IGFBP3, ITGAX, DDX27, PAK1IP1, ITGA2B, MAD2L1, NOP9, IPO8, P4HA1, RNF149, MBNL1, NIP7, AKAP8,
MYH14, CYTH1, ZC3H4, NCF4, VIL1, MBOAT2, NEU1, BRAT1, DIDO1, L3HYPDH, HLA-DQA1, RENBP, NASP, PPP1R1B, NOL11, TOMM34, GPC1, ARSB, LUZP1, POLE3, CHTF18, COIL, FKBP10, GDA, C1QB,
UBP1, TRAFD1, DCAF1, PRRC2A, ANTXR1, RNASEH2C, AGA, FSTL1, COL7A1, DTX3L, RBPMS, IFIT1B, THOC3, THOC6, LRPAP1, PGLYRP1, PSG7, TBL3, UBXN7, PTPN1, CRNKL1, ZNRD2, FBLN1, STMN1, ANLN,
PPP1R8, BMP2K, KRT17, STAT2, RCN3, JMJD6, DMBT1, EMILIN2, SAMD4B, GPA33, CARM1, TGFBI, METTL1, ATAD2, PTK7, AIDA, DDX21, KLC1, CYBB, PDE6D, PRIM2, CD276, MAP3K20, LRP10, MME,
LCP2, TRIP12, SFSWAP, IPO11, CD93, SH3BP1, SLU7, SIPA1L3, COLGALT1, GTF3C2, WASHC1, TAOK1, IRF2BP1, RFC3, FRMD8, DDX47, IFIT2, COL4A1, SFRP4, WDR74, MALT1, PADI2, UTP15, RFC5, SACK1H,
CEACAM5, UTP6, LTBP2, PSG4, PADI4, FYB1, P3H3, PRPF38B, UBR5, CYP27A1, PSME3IP1, PLBD1, HK3, MED27, NT5DC2, CSTF2, NLRC4, CNN3, WNT5A, GPNMB, AKAP8L, GRN, PLXNC1, BCL2L1, GNL2,
MMP14, GATAD2A, XRCC4, TGFB1, CDH11, APP, ENG, TPRG1L, DECR2, NUFIP2, PPID, UTP14C, PCM1, NRDC, TBXAS1, MNDA, COL12A1, ABI3, PDCL3, TMEM201, CCDC97, ANKLE2, ARHGAP35, PSG6, SLC27A2,
PARP14, PYGL, XPO5, SCAF8, CHI3L1, FCGR2A, PYHIN1, ARHGEF2, SYNJ2, OTULINL, IFITM2, TAF9, PLA2G4A, VCAM1, HLA-DRB3, FNBP4, YJU2, TXNDC9, TRMT1L, ECM1, MAN2B1, F5, PCNA, ITGB5, HKDC1,
UBE2L6, RRP9, MPHOSPH10, ADAMDEC1, BOP1, ATP11A, MPG, RFC2, GPX8, S100A8, BID, SMC4, CEACAM1, PHIP, SFRP2, SERPINB9, FOXK1, MED14, MISP, TCP11L1, KIF16B, HMGB3, SETD3, GEMIN4, TRPV2,
MNAT1, DPH1, NBN, AMPD3, DDX56, OTULIN, NTMT1, HEATR3, RBPJ, ARAP1, TRMT5, SERPINB10, MCM6, POLR1G, MMP9, WDR12, TPCN1, ABCF2, QKI, WASH4P, RBBP6, GUCY2C, CTR9, NUP153, UBFD1,
GUCY1B1, RSL1D1, WASH2P, CAMP, ITGAM, PTGES, ZFP36L2, FABP2, PLBD2, COL5A3, DDX51, SPPL2A, ANAPC5, KRT7, SNX8, CCDC86, TPBG, CLCN7, CRTC3, CBFB, TAF4, HSPH1, WDR46, S100A9, LAS1L,
WAPL, NOP2, ANGPTL2, GPRC5A, TAF5, NCAPD2, SMC6, SLC35F6, FGL2, ELANE, CEACAM7, SGTB, TMC5, IFITM1, MCMBP, PLIN2, MYOF, NOC3L, MUC2, SKAP2, CPOX, SPAG9, XPO6, RNASEH2A, CDK2,
RBM6, LRCH3, FAP, GNL3, FN1, JPT1, SVIL, HEATR1, UBE2I, SMC2, TRIP10, MTHFD1L, LSM14B, F3, VRK1, IDO1, GPR180, PAF1, SLC2A3, PPP1R18, EPCAM, RIOX2, CIB1, WDR36, MCM2,
CFP, DDX18, BTAF1, SMARCC1, LBP, CTSC, ITGA5, SERPINH1, MBD2, PDLIM2, NCBP2, EIF4ENIF1, EMG1, GNE, RAB32, CEACAM6, ITGA4, RRP12, ATF7IP, TARBP1, EVPL, CELF2, MSH2, OTC, B4GALT5,
WDR33, DDX52, DDX50, TP53I11, AGTRAP, AGPAT4, RAB11FIP1, THY1, USP3, SCAF11, SASH3, DIS3, EXOSC9, KPNA2, RRP1B, SYNC, MDN1, EHMT2, MMP7, IKBIP, DOHH, RAB31, NEDD4, KIF4B, GP2,
COL5A1, UTP20

Set: PMC5843664-41467 2018 3121 MOESM6 ESM.xlsx-T PX2 up-GeneSymbol
Study: PMC5843664
